Set: apoptotic DNA fragmentation (GO:0006309)
Species: Caenorhabditis elegans
Database: WormEnrichr library Coexpression Predicted GO Biological Process 2018
Set type: genes predicted for the term from their co-expression with genes already linked to it

Genes (115):
- apc-11 (Anaphase-promoting complex subunit 11)
- arch-1 (Protein archease-like)
- baf-1 (Barrier-to-autointegration factor 1)
- bmk-1 (Kinesin-like protein)
- brc-1 (Breast cancer type 1 susceptibility protein homolog;RING-type E3 ubiquitin transferase BRCA1)
- bud-31 (Protein BUD31 homolog)
- C06E1.9 (ASCC2 family CUE domain-containing protein)
- C47G2.3 (Mitochondrial import inner membrane translocase subunit tim-22)
- C48B6.2 (U3 small nucleolar ribonucleoprotein imp3)
- cdl-1 (Histone RNA hairpin-binding protein)
- cdt-1 (CDT1 Geminin-binding domain-containing protein)
- cec-4 (Chromo domain-containing protein cec-4)
- cir-1 (CBF1-interacting co-repressor CIR N-terminal domain-containing protein)
- cku-80 (ATP-dependent DNA helicase II subunit 2;Ku C-terminal domain-containing protein;Ku_PK_bind domain-containing protein)
- coq-4 (Ubiquinone biosynthesis protein coq-4, mitochondrial)
- cpf-2 (RRM domain-containing protein)
- csc-1 (Chromosome segregation and cytokinesis defective protein 1)
- csn-5 (COP9 signalosome complex subunit 5)
- cyn-10 (Peptidyl-prolyl cis-trans isomerase 10)
- cyn-12 (Peptidyl-prolyl cis-trans isomerase)
- dpy-30 (Dosage compensation protein dpy-30)
- E02H1.1 (putative dimethyladenosine transferase)
- elof-1 (Transcription elongation factor 1 homolog)
- elpc-4 (Elongator complex protein 4)
- emg-1 (Ribosomal RNA small subunit methyltransferase nep-1)
- evl-20 (ADP-ribosylation factor-like protein 2)
- exos-7 (Ribosomal RNA-processing protein 42)
- F22B5.10 (Calcium load-activated calcium channel homolog)
- F25H9.7 (Succinate dehydrogenase assembly factor 3)
- F33H2.3 (Acidic leucine-rich nuclear phosphoprotein 32-related protein 1)
- F44E2.6 (Peptide-methionine (R)-S-oxide reductase;putative methionine-R-sulfoxide reductase B)
- F49C12.11 (Translation machinery-associated protein 7 homolog)
- F52C12.6 (Protein kinase domain-containing protein;non-specific serine/threonine protein kinase)
- F53E10.6 (RRP15-like protein)
- F54E7.9 (N-terminal methionine N(alpha)-acetyltransferase NatE)
- flwr-1 (Calcium channel flower)
- fndc-1 (FUN14 domain-containing protein fndc-1)
- gna-1 (Glucosamine 6-phosphate N-acetyltransferase)
- gos-28 (Golgi SNAP receptor complex member 1)
- hel-1 (Spliceosome RNA helicase DDX39B homolog)
- his-72 (Histone H3.3 type 2)
- homt-1 (Alpha N-terminal protein methyltransferase 1)
- hpl-2 (Chromobox protein homolog hpl-2)
- ife-2 (Eukaryotic translation initiation factor 4E-2)
- immp-1 (Peptidase S26 domain-containing protein)
- kbp-2 (Mediator of RNA polymerase II transcription subunit 21)
- kin-10 (Casein kinase II subunit beta)
- knl-3 (Kinetochore NuLl)
- lin-37 (uncharacterized protein)
- lin-52 (Protein lin-52)
- lmtr-2 (Ragulator complex protein LAMTOR2 homolog)
- lnp-1 (Endoplasmic reticulum junction formation protein lunapark;Endoplasmic reticulum junction formation protein lunapark-1)
- lsm-3 (U6 snRNA-associated Sm-like protein LSm3)
- lsm-4 (putative U6 snRNA-associated Sm-like protein LSm4)
- lsm-5 (U6 snRNA-associated Sm-like protein LSm5)
- luc-7L (LUC7-related splicing factor homolog)
- mag-1 (Protein mago nashi homolog)
- mdt-10 (Mediator of RNA polymerase II transcription subunit 10)
- mdt-18 (Mediator of RNA polymerase II transcription subunit 18)
- mdt-20 (Mediator of RNA polymerase II transcription subunit 20)
- mes-3 (Polycomb protein mes-3)
- mrpl-13 (Ribosomal protein L13)
- mrps-11 (Ribosomal protein S11)
- nst-1 (Guanine nucleotide-binding protein-like 3 homolog)
- phip-1 (Sex-regulated protein janus-B)
- pmlr-1 (FHA domain-containing protein)
- pola-1 (DNA polymerase)
- popl-4 (Ribonuclease P protein subunit p29)
- pro-1 (Pre-rRNA-processing protein pro-1)
- prp-40 (Pre-mRNA-processing factor 40 homolog B;WW domain-containing protein ZK1098.1)
- puf-12 (Pumilio domain-containing protein 12)
- R04A9.7 (Non-specific serine/threonine protein kinase)
- repo-1 (Splicing factor 3A subunit 2)
- rfc-2 (Replication factor C subunit 2)
- rfk-1 (riboflavin kinase)
- riok-2 (Serine/threonine-protein kinase RIO2)
- rnh-1.0 (Ribonuclease H1;ribonuclease H)
- rnp-2 (RRM domain-containing protein)
- rnp-3 (RRM domain-containing protein)
- rpa-2 (Replication protein A C-terminal domain-containing protein)
- rpb-7 (DNA-directed RNA polymerase II subunit RPB7)
- rpb-9 (DNA-directed RNA polymerase II subunit rpb-9)
- rrsr-1 (Ribosome biogenesis regulatory protein homolog)
- rsp-2 (putative splicing factor, arginine/serine-rich 2)
- rsp-4 (putative splicing factor, arginine/serine-rich 4)
- rsp-6 (putative splicing factor, arginine/serine-rich 6)
- set-1 (Histone-lysine N-methyltransferase set-1;SET domain-containing protein)
- sex-1 (Steroid hormone receptor family member cnr14)
- sftb-6 (Splicing factor 3B subunit 6-like protein)
- skr-10 (Skp1-related protein)
- skr-7 (Skp1-related protein)
- smu-2 (Smu-2 suppressor of mec-8 and unc-52 protein)
- snfc-5 (SWI/SNF Subunit INI1 DNA binding domain-containing protein)
- snr-1 (Small nuclear ribonucleoprotein Sm D3)
- snr-3 (Sm domain-containing protein;putative small nuclear ribonucleoprotein Sm D1)
- snr-5 (putative small nuclear ribonucleoprotein F)
- snrp-3 (U1 small nuclear ribonucleoprotein C)
- syx-3 (Putative syntaxin-3)
- T20B12.7 (Anamorsin homolog)
- T24H7.2 (Hypoxia up-regulated protein 1)
- tin-10 (Mitochondrial import inner membrane translocase subunit Tim10)
- tipn-1 (Protein TIPIN homolog)
- tsen-2 (tRNA-intron lyase)
- ubc-14 (Ubiquitin-conjugating enzyme E2 G2)
- ubc-16 (Ubiquitin-conjugating enzyme E2 W)
- ubc-3 (UBC core domain-containing protein;UBIQUITIN_CONJUGAT_2 domain-containing protein)
- ula-1 (NEDD8-activating enzyme E1 regulatory subunit)
- ung-1 (Uracil-DNA glycosylase)
- W09C5.1 (Ribosome biogenesis protein NSA2 homolog)
- wdr-46 (WD repeat-containing protein 46)
- xnp-1 (Transcriptional regulator ATRX homolog)
- Y48A6B.3 (Putative H/ACA ribonucleoprotein complex subunit 2-like protein)
- ZK1127.4 (Protein BCCIP homolog)
- ZK1127.5 (putative RNA 3'-terminal phosphate cyclase-like protein)
- znf-593 (Zinc finger protein 593 homolog)
